Organism: Homo sapiens
Source: ChEA3, ARCHS4 co-expression library
Content: the 300 genes whose expression follows the factor's most closely across public RNA-seq samples

Co-expressed genes (300):
SEMA7A, FNBP1, ANKRD33B, IKZF2, TRAF1, AICDA, IL21R, ZBTB32, GPR15, SLAMF1, LY75, FCER2, NFKB2, PPP1R16B, BCL2, PIK3R6, CD80, TNFRSF8, GPR55, TNFRSF13B, TRAF3, HIC1, ZC3H12D, REL, RFTN1,
MKNK2, CD22, STAT5A, DUSP5, CARMIL2, DUSP4, BIRC3, MYO1G, EBI3, GBP2, BTLA, CD70, CLEC17A, PAX5, TNFRSF17, MCOLN2, EDEM1, LCP1, CD48, IRF8, PTK2B, OTUD4, PIM2, CLECL1, BATF,
TET3, PPTC7, ZC3H12C, TBC1D27P, IRF5, KDM6B, TNFSF14, CYTIP, TRAF4, TNFSF9, NFKBIE, CCL22, ICOS, IL2RA, CARD11, STAT1, ZBED2, MDFIC, MALT1, IER5, CD79A, BICDL1, HMSD, BLK, GPR132,
CD226, TIFA, CLEC2D, IL2RB, BTG2, FCRLA, TNFAIP8, CIITA, HMX3, ANXA6, CD40, HIVEP1, TFEB, PLAGL2, ENTPD1, SP140, MOB3A, CCR4, CTLA4, TMEM131L, P2RY10, POU2AF1, CYTH1, STK4, PTPN6,
DDX21, CYLD, RNF19A, WDFY4, KLF13, NOP14, MSL3, BHLHE40, ADAR, TAP1, MAP4K1, ZNF318, MS4A1, MAP3K14, OGT, OAS2, ANGPTL6, SNX25, PSD4, HIVEP2, NR3C1, HLA-DQB1, CR2, RASSF5, NOLC1,
PIM3, DOCK2, TNIP1, MX1, PGGHG, SPN, MBD2, CD274, KLHL6, TNFAIP3, CSK, TNFRSF14, HLA-DQA1, NUP153, TNFRSF4, RAPGEF1, DOCK10, PRDM1, CDV3, AHRR, SLC43A3, CCDC88B, TYK2, STAT6, CBLB,
CD19, BMF, SETD1B, LPXN, ITK, IKZF3, BLNK, ZBTB38, CRYBG1, KDM2A, IZUMO4, IFI44L, GCSAM, SAMD10, HLA-A, ZNF267, SH2D2A, NFKB1, PIK3CD, P2RX5, NUP210, PPAN-P2RY11, NR4A3, RELB, DUSP22,
MLLT6, ASB2, PI4K2B, KSR1, C20orf204, IFI16, BACH2, EIF2AK3, CD7, TXNDC5, HLA-DRB1, ARID5A, SEPTIN6, ICOSLG, ETS1, EGR2, ZMIZ2, MSC, UBALD2, SLC7A6, TNF, AGPAT5, HVCN1, HLA-DOA, CD28,
RASAL3, RIC1, MZB1, FAM107B, MTHFD2, GFI1, RFX5, IGHM, CHSY1, IGHG1, PRDM2, HUWE1, CCDC88C, BTAF1, EHD4, STK38L, NFATC1, SH3KBP1, SMG1, CD74, LRCH1, FBRS, CD200, TACC1, DHX37,
TLR10, SLC7A1, TNFSF8, SOCS1, HERPUD1, MTMR4, IL2, MTA2, RUNX3, BRD2, FYN, RHOH, HLA-DRA, DUSP2, SYNGR2, UBR5, MYO9B, SCIMP, AKAP17A, DOT1L, SGPP2, LILRB1, CMTR1, TAP2, BTN2A2,
RASGRP3, ATF5, FOXP3, IKZF1, TNFRSF13C, RAB35, HCLS1, ARHGEF2, HMX2, SEMA4D, PPAN, URB2, ZNFX1, MBNL1, PPRC1, PTPN22, ST6GAL1, ARHGAP30, FURIN, ASXL1, IFNG, SREBF2, DUSP16, CCND2, CFLAR,
HLA-DMB, SASH3, APBB1IP, HLA-DRB3, PASK, NRROS, GPR171, KDM2B, CD69, SFMBT2, MBD1, ATXN2L, JADE2, SFPQ, SWAP70, OAS3, GOLGA8A, RAC2, KMT2B, CHAMP1, IL4I1, MCL1, EEF1A1, CD6, ILF3

Transcription factor: IRF4 (interferon regulatory factor 4)
